Gene list: ventricular cardiac muscle tissue morphogenesis
Species: Danio rerio
Database: FishEnrichr library Phenotype GeneRIF
Set type: genes linked to the term through PubMed papers that mention both

Genes (11):
- grk3 (G protein-coupled receptor kinase 3)
- grk5 (G protein-coupled receptor kinase 5)
- isl1a (ISL LIM homeobox 1a)
- kdm6ba (lysine demethylase 6Ba)
- kdm6bb (lysine demethylase 6B b)
- nkx2-5 (NK2 homeobox 5)
- nkx2.7 (NK2 transcription factor related 7)
- nrg1 (neuregulin 1)
- rhoua (ras homolog family member Ua)
- tbx20 (T-box transcription factor 20)
- tbx5a (T-box transcription factor 5a)
